SEM1 (Saccharomyces cerevisiae): relations recorded in curated interaction databases

SEM1 interacts with ADA2 (BioGRID) [PMID 23599000]; ADH1 (IntAct) [PMID 16284124]; CCT2 (IntAct) [PMID 19536198]; CCT8 (IntAct) [PMID 19536198]; CYC1 (IntAct) [PMID 16284124]; ENO1 (IntAct) [PMID 16284124]; ENO2 (IntAct) [PMID 16284124]; FPR1 (IntAct) [PMID 16284124]; FPR2 (IntAct) [PMID 16554755]; INO80 (BioGRID) [PMID 26656161]; LEU1 (IntAct) [PMID 16284124]; NAB2 (BioGRID) [PMID 19840948]; NMD3 (IntAct) [PMID 16554755]; NPT1 (IntAct/BioGRID) [PMID 16554755]; OLA1 (IntAct) [PMID 16284124]; PAB1 (IntAct) [PMID 16284124]; PAN2 (IntAct/BioGRID) [PMID 16554755]; PGK1 (IntAct) [PMID 16284124]; RPL13A (IntAct) [PMID 16284124]; RPL5 (IntAct) [PMID 16284124]; RPN1 (IntAct/BioGRID) [PMID 15117943, 15610744, 16284124, 16554755, 19289793, 19446323]; RPN2 (IntAct/BioGRID) [PMID 15117943, 15572408, 15610744, 16284124, 16554755]; RPS2 (IntAct) [PMID 16284124]; RPS27A (IntAct) [PMID 16284124]; SEC63 (IntAct) [PMID 19536198].
SEM1 interacts with SKP1 (IntAct) [PMID 16554755]; SLF1 (BioGRID) [PMID 22271760]; SSA1 (IntAct) [PMID 16284124, 19536198]; SSA2 (IntAct) [PMID 16284124, 19536198]; TAL1 (IntAct) [PMID 16284124]; TIF1 (IntAct) [PMID 16284124]; TOM1 (BioGRID) [PMID 27552055].
SEM1 is in a complex with RPN1 (IntAct) [PMID 14681455, 26643069]; RPN2 (IntAct) [PMID 14681455, 26643069].